GO term: monoatomic anion channel activity
Species: Gallus gallus
Database: Gene Ontology annotations
Description: Enables the energy-independent facilitated diffusion of a monoatomic anion through a transmembrane aqueous pore or channel.
Identifier: GO:0005253
Parent terms: is a monoatomic ion channel activity; is a monoatomic anion transmembrane transporter activity
Child terms with annotated genes: volume-sensitive anion channel activity (4); chloride channel activity (55); voltage-gated monoatomic anion channel activity (15); fluoride channel activity (1); ligand-gated monoatomic anion channel activity (32)
Aspect: molecular function
Evidence codes: IEA electronic annotation

Genes annotated directly (3):
- LRRC8A (leucine rich repeat containing 8 VRAC subunit A): contributes to, IEA
- PANX1 (pannexin 1): enables, IEA
- SLC1A1 (solute carrier family 1 member 1): enables, IEA

Further genes annotated to more specific terms (65):
CLCN7, LOC421108, GABRP, LOC428967, CLCA2, A0A8V0XEZ3, CLIC2, CLIC6, VDAC2, ANO8, SLC26A7, TMEM87B, GABRG2, ANO4, ANO10, CLCC1, SLC26A11, CLCN6, GABRA5, GABRB3, CLCN4, CLIC5, GLRB, GABRQ, ANO6,
SLC26A8, VDAC1, GABRB2, SLC26A9, CLIC3, MFSD8, BSND, GABRA1, CLCN3, TTYH3, ANO1, GABRE, BEST4, A0A3Q2UC75, GABRR1, BEST3, SLC1A4, GABRR2, CLCNKB, CFTR, LRRC8D, CLCN5, A0A8V0ZXX8, GLRA3, CLCN2,
BEST1, GPHRB, P2RX5, OCA2, GABRR3, TTYH1, GABRD, GLRA2, LOC107056693, GLRA1, ANO9, CLCN1, VDAC3, GABRA3, PACC1
